microRNA set: regulation of tolerance induction to self antigen (GO:0002649)
Species: Mus musculus
Database: miEAA, GO Annotations indirect mature

microRNAs (1):
- mmu-miR-202-3p
